Organism: Mus musculus
Source: miEAA, NPInter mature

microRNAs (6):
- mmu-miR-1894-3p
- mmu-miR-1958
- mmu-miR-7a-1-3p
- mmu-miR-7b-5p
- mmu-miR-205-5p
- mmu-miR-665-3p

microRNA set: Sema4c
